Organism: Homo sapiens
Source: Harmonizome dataset GO Biological Process Annotations 2025
Set type: biological process
Association: gene-biological process associations from curated gene annotations
Measurement: association by literature curation

Genes (8):
EDN1, HIF1A, PADI2, RNF113A, ROBO1, SH2B3, SLIT2, SLIT3

Set: regulation of chemokine-mediated signaling pathway
Any process that modulates the rate, frequency or extent of the series of molecular events generated as a consequence of a chemokine binding to a cell surface receptor. (Gene Ontology, GO_0070099)
Link: http://amigo.geneontology.org/amigo/term/GO:0070099
